Kinase: HIPK1 (homeodomain interacting protein kinase 1)
Organism: Homo sapiens
Source: KEA3, PhosD.All library
Content: substrates predicted by PhosD

Predicted substrates (278):
ABL1, AFAP1, AKAP13, AKT1, AKT2, AKT3, ALK, ARHGAP9, ARHGEF2, ATM, ATR, AURKA, BARD1, BIN1, BIRC2, BIRC3, BMX, BRAF, BRCA1, BTK, CACNB2, CAMK1, CAMK1D, CAMK4, CAMKK2,
CDC5L, CDC7, CDK1, CDK13, CDK15, CDK16, CDK2, CDK20, CDK3, CDK4, CDK6, CDK7, CDX2, CHD3, CHD4, CHD7, CHEK1, CHEK2, CHUK, CILK1, CNKSR2, COP1, COPS5, COPS6, CRK,
CRKL, CSK, CSNK1A1, CSNK1G2, CSNK2A1, CUX1, CYTH1, DAB2, DAPK1, DMAP1, DNMT1, DYRK1A, DYRK1B, ECT2, EEF2K, EGFR, EIF3H, ENAH, EP400, EPAS1, EPB41, ERBB2, ESYT1, EWSR1, EZH2,
FGR, FRS2, FUS, FYN, GAB1, GAB2, GATA1, GATA2, GATA4, GRB10, GRB2, GRK2, GSK3A, GSK3B, HAND1, HAND2, HECW2, HIF1A, HIPK1, HOXD4, IGF1R, IKBKB, INPP5D, INSR, IRAK1,
IRS1, ITCH, ITK, KDM1A, KDR, KPNA2, KPNA3, KSR1, KSR2, LATS2, LCK, LIMK1, LRRK2, LRSAM1, LYN, MAP2K1, MAP2K2, MAP2K4, MAP3K1, MAP3K10, MAP3K3, MAP4K1, MAPK1, MAPK12, MAPK14,
MAPK15, MAPK3, MAPK6, MAPK8, MAPKAPK2, MAPKAPK3, MAPKAPK5, MAX, MDM4, MEX3B, MGA, MITF, MKNK1, MKNK2, MKRN3, MLKL, MNAT1, MNT, MPRIP, MSN, MTA1, MTA2, MTOR, MXD1, MXD4,
MYB, MYBL2, MYC, MYCL, MYCN, MYOD1, MYOF, NCF4, NCOA1, NCOA3, NEB, NEK2, NEK9, NKX2-1, NKX2-5, NOXA1, NTRK3, NUMB, NUP153, ORC1, PACSIN3, PAK1, PAK2, PBX2, PCGF6,
PDPK1, PHLDA3, PHOX2A, PIK3CA, PIK3CB, PIM1, PLCB1, PLD2, PLEKHA5, PLEKHF2, PLK3, PML, POU2F1, PRKAA1, PRKACB, PRKACG, PRKCA, PRKCB, PRKCD, PRKCE, PRKCH, PRKCQ, PRKCZ, PRKDC, PSMD7,
PTK2, PTK2B, PTPN13, PTPN21, PTPN6, RAF1, RASGRP3, RASSF5, RBX1, RCHY1, RET, RIPK1, RIPK3, RNF126, RNF138, RNF2, RPS6KA1, RPS6KA2, RPS6KA3, RPS6KA4, RPS6KB1, RUFY1, RYK, SGK1, SH2D1A,
SH2D3C, SH2D4A, SH3GLB1, SHANK1, SHANK3, SHC1, SIK1, SIX3, SMARCA5, SORBS3, SOS1, SPTAN1, SPTBN1, SRC, SREBF1, SREBF2, STAT1, STAT3, STAT5A, STAT5B, STK11, STK40, SYK, TAF15, TCF3,
TEC, TERF1, TGIF1, TIAM1, TICAM1, TLK1, TLN1, TNIK, TRAF2, TRIB3, TRIM21, TRIM28, TRIM41, TRIM46, TRIM55, TRIP10, TRRAP, TTK, TTN, UHRF1, UHRF2, USF1, VASP, VAV1, WAS,
WEE1, XIAP, ZEB2
